GO term: microglial cell activation involved in immune response
Species: Mus musculus
Database: Gene Ontology annotations
Description: The change in morphology and behavior of a microglial cell resulting from exposure to a cytokine, chemokine, cellular ligand, or soluble factor, leading to the initiation or perpetuation of an immune response.
Identifier: GO:0002282
Parent terms: is a microglial cell activation; is a macrophage activation involved in immune response
Aspect: biological process
Evidence codes: IBA biological aspect of ancestor; IDA direct assay; IMP mutant phenotype

Genes annotated directly (5):
- Il33 (interleukin 33): involved in, IDA PMID:21349253
- Tyrobp (TYRO protein tyrosine kinase binding protein): involved in, IMP PMID:25690660; IMP (part of response to axon injury; occurs in microglial cell) PMID:25690660; IBA
- Trem2 (triggering receptor expressed on myeloid cells 2): involved in, IMP PMID:30232263
- Cx3cr1 (C-X3-C motif chemokine receptor 1): involved in, IMP PMID:16732273 | acts upstream of or within, IMP PMID:16732273
- Grn (granulin): involved in, IMP PMID:20026663
